Disease: Joubert syndrome 9
Species: Mus musculus
Database: Alliance of Genome Resources disease annotations
Description: A Joubert syndrome that has material basis in homozygous or compound heterozygous mutation in the CC2D2A gene on chromosome 4p15.
Identifier: DOID:0111004
Synonyms: JBTS9
Parent terms: is a Joubert syndrome; is a digenic disease; is a intellectual disability; is a kidney disease; is a Eye Abnormalities
Evidence codes: IEA electronic annotation

Associated genes (1):
- Cc2d2a (coiled-coil and C2 domain containing 2A): implicated via orthology, IEA based on CC2D2A (Hsa)
